Organism: Mus musculus
Source: Mouse Genome Informatics, Mammalian Phenotype annotations of single-gene genotypes

Genes whose perturbation gives this phenotype (10):
- Atp7a (ATPase, copper transporting, alpha polypeptide): Atp7a<Mo-blo>/Atp7a<+> PMID:1115218
- Cbfb (core binding factor beta): Cbfb<tm1Ppl>/Cbfb<+> PMID:8929537
- Eng (endoglin): Eng<tm1Mle>/Eng<tm1Mle> PMID:10562296
- F13a1 (coagulation factor XIII, A1 subunit): F13a1<tm1Gdi>/F13a1<tm1Gdi> PMID:12529747
- Fga (fibrinogen alpha chain): Fga<tm1Jld>/Fga<tm1Jld> PMID:7649481
- Fgg (fibrinogen gamma chain): Fgg<tm1Jld>/Fgg<tm1Jld> PMID:8918453; Fgg<tm1Lord>/Fgg<tm1Lord> PMID:15304068
- Gpr4 (G protein-coupled receptor 4): Gpr4<tm1Witt>/Gpr4<tm1Witt> PMID:17145776
- Lox (lysyl oxidase): Lox<tm1Ikh>/Lox<tm1Ikh> PMID:12473682
- Pkp2 (plakophilin 2): Pkp2<tm1Wbm>/Pkp2<tm1Wbm> PMID:15479741
- Runx1 (runt related transcription factor 1): Runx1<tm1Dow>/Runx1<tm1Dow> PMID:8565077; Runx1<tm5Spe>/Runx1<tm5Spe> PMID:17290219; Runx1<tm6Spe>/Runx1<tm6Spe> PMID:17290219; 1 more

Phenotype: hemoperitoneum
blood in the peritoneal cavity
Identifier: MP:0005435
Synonyms: haematoperitoneum; haemoperitoneum; hematoperitoneum; peritoneal cavity haemorrhage; peritoneal cavity hemorrhage
Parent terms: is a internal hemorrhage
